Organism: Escherichia coli K-12
Source: Gene Ontology annotations
Aspect: molecular function
Evidence codes: IBA biological aspect of ancestor; IDA direct assay; IEA electronic annotation

Genes annotated directly (1):
- actP (acetate/glycolate:cation symporter): enables, IDA PMID:14563880; IEA; IBA

Further genes annotated to more specific terms (1):
satP

GO term: acetate transmembrane transporter activity
Enables the transfer of acetate from one side of a membrane to the other. Acetate is the 2-carbon carboxylic acid ethanoic acid.
Identifier: GO:0015123
Parent terms: is a monocarboxylic acid transmembrane transporter activity
Child terms with annotated genes: acetate:monoatomic cation symporter activity (1)
